Relations of Homo sapiens LORICRIN in MSigDB transcription factor motif sets, through Pathway Commons

LORICRIN has its expression controlled by ESRRA; FOXO4; JUN; MYOD1.